Relations of Homo sapiens TAAR5 in MSigDB transcription factor motif sets, through Pathway Commons

TAAR5 has its expression controlled by LHX3; MEIS1; VSX1.